positive regulation of calcium-mediated signaling
Mus musculus, Gene Ontology annotations

Any process that activates or increases the frequency, rate or extent of calcium-mediated signaling.

Identifier: GO:0050850
Synonyms: positive regulation of calcium-mediated signalling; up regulation of calcium-mediated signaling; up-regulation of calcium-mediated signaling; upregulation of calcium-mediated signaling
Parent terms: is a regulation of calcium-mediated signaling; is a positive regulation of intracellular signal transduction
Regulates: positively regulates calcium-mediated signaling
Child terms with annotated genes: positive regulation of calcineurin-mediated signaling (22); positive regulation of CAMKK-AMPK signaling cascade (4)
Aspect: biological process
Evidence codes: IBA biological aspect of ancestor; IDA direct assay; IEA electronic annotation; IGI genetic interaction; IMP mutant phenotype; ISO sequence orthology; ISS sequence or structural similarity

Genes annotated directly (31):
- Ada (adenosine deaminase): acts upstream of or within, IMP (positively regulates calcium-mediated signaling) PMID:11435465
- Adora3 (adenosine A3 receptor): acts upstream of or within, IDA (positively regulates calcium-mediated signaling) PMID:12817016; IMP (positively regulates calcium-mediated signaling) PMID:12817016
- Ca8 (carbonic anhydrase 8): acts upstream of or within, IDA PMID:12611586
- Ccl3 (C-C motif chemokine ligand 3): involved in, ISS
- Cd24a (CD24a antigen): acts upstream of or within, IDA (positively regulates calcium-mediated signaling) PMID:7613634; IDA (positively regulates calcium-mediated signaling) PMID:8117278
- Cd3e (CD3 antigen, epsilon polypeptide): acts upstream of or within, IDA (positively regulates calcium-mediated signaling) PMID:7630421; IDA (positively regulates calcium-mediated signaling) PMID:8943715
- Cd4 (CD4 antigen): acts upstream of or within, IDA (positively regulates calcium-mediated signaling) PMID:9208839
- Cd8a (CD8 subunit alpha): acts upstream of or within, IDA (positively regulates calcium-mediated signaling) PMID:9208839
- Clec7a (C-type lectin domain family 7, member a): acts upstream of, IDA (occurs in dendritic cell; part of stimulatory C-type lectin receptor signaling pathway; part of antifungal innate immune response) PMID:19136564
- Fcer1a (Fc receptor, IgE, high affinity I, alpha polypeptide): acts upstream of or within, IDA (positively regulates calcium-mediated signaling) PMID:9000133
- Gpr62 (G protein-coupled receptor 62): involved in, ISS; IEA; ISO
- Grm5 (glutamate receptor, metabotropic 5): involved in, IGI with Prnp (part of cellular response to amyloid-beta; occurs in neuron) PMID:24012003; ISO
- Hap1 (huntingtin-associated protein 1): involved in, IMP PMID:15379999; ISS; ISO
- Hint1 (histidine triad nucleotide binding protein 1): involved in, IMP PMID:23576580
- Htr2c (5-hydroxytryptamine (serotonin) receptor 2C): acts upstream of or within, IDA PMID:8626447
- Htt (huntingtin): involved in, ISO; IEA
- Ighe (Immunoglobulin heavy constant epsilon): acts upstream of or within, IDA (positively regulates calcium-mediated signaling) PMID:9000133
- Itgal (integrin alpha L): acts upstream of or within, IDA (positively regulates calcium-mediated signaling) PMID:8117278
- L1cam (L1 cell adhesion molecule): acts upstream of or within, IDA (positively regulates calcium-mediated signaling) PMID:7613634
- Ncam1 (neural cell adhesion molecule 1): acts upstream of or within, IDA (positively regulates calcium-mediated signaling) PMID:7613634
- Negr1 (neuronal growth regulator 1): acts upstream of or within, IMP PMID:37216094
- Neurod2 (neurogenic differentiation 2): involved in, IDA PMID:16504944
- Pdgfra (platelet derived growth factor receptor, alpha polypeptide): involved in, ISS; IEA; ISO
- Plcg2 (phospholipase C, gamma 2): acts upstream of or within, IMP (occurs in dendritic cell; part of stimulatory C-type lectin receptor signaling pathway; part of antifungal innate immune response) PMID:19136564
- Prnp (prion protein): involved in, IGI with ComplexPortal:CPX-1134 (part of cellular response to amyloid-beta; occurs in neuron) PMID:24012003; IBA; IEA; ISO
- Ptprc (protein tyrosine phosphatase receptor type C): involved in, IGI with Ptprj (occurs in B cell; occurs in lymph node) PMID:18249142
- Ptprj (protein tyrosine phosphatase receptor type J): involved in, IGI with Ptprc (occurs in B cell; occurs in lymph node) PMID:18249142
- Syk (spleen tyrosine kinase): acts upstream of or within, IMP (positively regulates calcium-mediated signaling) PMID:9000133 | involved in, IEA
- Trat1 (T cell receptor associated transmembrane adaptor 1): acts upstream of or within, ISO PMID:11390434
- Trem2 (triggering receptor expressed on myeloid cells 2): involved in, IBA; IEA; ISO
- Zap70 (zeta-chain (TCR) associated protein kinase): acts upstream of or within, IMP (positively regulates calcium-mediated signaling) PMID:7630421; IMP (positively regulates calcium-mediated signaling) PMID:9208839 | involved in, IEA

Genes annotated directly: involved in, IEA; ISO (7):
- Calcr (calcitonin receptor)
- Cdh13 (cadherin 13)
- Edn1 (endothelin 1)
- Edn2 (endothelin 2)
- Iapp (islet amyloid polypeptide)
- Pdgfrb (platelet derived growth factor receptor, beta polypeptide)
- Ramp3 (receptor (calcitonin) activity modifying protein 3)

Genes annotated directly: involved in, ISO (7):
- App (amyloid beta precursor protein)
- Exoc4 (exocyst complex component 4)
- Kdr (kinase insert domain protein receptor)
- Lhcgr (luteinizing hormone/choriogonadotropin receptor)
- Ncs1 (neuronal calcium sensor 1)
- Nmur1 (neuromedin U receptor 1)
- P2rx4 (purinergic receptor P2X, ligand-gated ion channel 4)

Further genes annotated to more specific terms (23):
Cib1, Sppl3, Ppp3cc, Pcp4, Ppp3ca, Sco1, 3425401B19Rik, Slc9a1, Camta1, Tnf, Nrg1, Ppp3cb, Chp2, Ppp3r1, Ppp3r2, Igf1, Cherp, Akap6, Lmcd1, Akap5, Ptbp1, Erbb3, Slc12a1
